SALICYLHYDROXAMIC ACID
Homo sapiens, Probes & Drugs

Targets (11):
- ACOX1 (acyl-CoA oxidase 1): biochemical pActivity 5.23
- ALOX5 (arachidonate 5-lipoxygenase): cellular pActivity 4.52
- AMPC: biochemical pActivity 4.55
- GAA (alpha glucosidase): biochemical pActivity 5.0
- HIF1A (hypoxia inducible factor 1 subunit alpha): biochemical pActivity 5.4
- KDM4E (lysine demethylase 4E): biochemical pActivity 5.0
- LPO (lactoperoxidase): biochemical pActivity 6.4
- MPO (myeloperoxidase): biochemical pActivity 5.61
- PFF0160C: inhibitor
- TGR: biochemical pActivity 6.9
- TPO (thyroid peroxidase): biochemical pActivity 5.7
